Organism: Homo sapiens
Source: Harmonizome dataset PFOCR Pathway Figure Associations 2024
Set type: pathway
Association: protein-pathway associations extracted from figures in published literature
Measurement: association by literature curation

Genes (9):
- CIT (citron rho-interacting serine/threonine kinase)
- EDA (ectodysplasin A)
- GALP (galanin like peptide)
- MAL (mal, T cell differentiation protein (MAL blood group))
- RPE (ribulose-5-phosphate-3-epimerase)
- RPIA (ribose 5-phosphate isomerase A)
- SDHA (succinate dehydrogenase complex flavoprotein subunit A)
- SDHB (succinate dehydrogenase complex iron sulfur subunit B)
- SDHC (succinate dehydrogenase complex subunit C)

Set: PMC2089068__F4
Relative transcript levels for genes from carbon central metabolism for L-Phe overproducing strains (Pathway Figure Optical Character Recognition, )
Study: PMC2089068
Link: https://pfocr.wikipathways.org/figures/PMC2089068__F4.html
